Gene list: T-B+ severe combined immunodeficiency due to JAK3 deficiency ORPHA:35078
Species: Homo sapiens
Database: Enrichr library Orphanet Augmented 2021
Set type: genes associated with a disease
Resource: http://www.orphadata.org/

Genes (101):
- ACAP1 (ArfGAP with coiled-coil, ankyrin repeat and PH domains 1)
- AKNA (AT-hook transcription factor)
- ARHGAP25 (Rho GTPase activating protein 25)
- ARHGAP30 (Rho GTPase activating protein 30)
- ARHGAP9 (Rho GTPase activating protein 9)
- ARRDC5 (arrestin domain containing 5)
- BIN2 (bridging integrator 2)
- C16orf54 (chromosome 16 open reading frame 54)
- CCDC88B (coiled-coil and HOOK domain protein 88B)
- CCR7 (C-C motif chemokine receptor 7)
- CD2 (CD2 molecule)
- CD244 (CD244 molecule)
- CD247 (CD247 molecule)
- CD300A (CD300a molecule)
- CD37 (CD37 molecule)
- CD3E (CD3 epsilon subunit of T-cell receptor complex)
- CD48 (CD48 molecule)
- CD5 (CD5 molecule)
- CD52 (CD52 molecule)
- CD53 (CD53 molecule)
- CD6 (CD6 molecule)
- CD79B (CD79b molecule)
- CEACAM21 (CEA cell adhesion molecule 21)
- CORO1A (coronin 1A)
- CTSW (cathepsin W)
- CXCR3 (C-X-C motif chemokine receptor 3)
- CXorf65 (chromosome X open reading frame 65)
- CYTH4 (cytohesin 4)
- CYTIP (cytohesin 1 interacting protein)
- DOK2 (docking protein 2)
- DPEP2 (dipeptidase 2)
- FGR (FGR proto-oncogene, Src family tyrosine kinase)
- GBP5 (guanylate binding protein 5)
- GIMAP1 (GTPase, IMAP family member 1)
- GMFG (glia maturation factor gamma)
- GNLY (granulysin)
- GPR132 (G protein-coupled receptor 132)
- GPR174 (G protein-coupled receptor 174)
- GPR65 (G protein-coupled receptor 65)
- GVINP1 (GTPase, very large interferon inducible pseudogene 1)
- HCLS1 (hematopoietic cell-specific Lyn substrate 1)
- HCST (hematopoietic cell signal transducer)
- ICOS (inducible T cell costimulator)
- IKZF1 (IKAROS family zinc finger 1)
- IL10RA (interleukin 10 receptor subunit alpha)
- IL12RB1 (interleukin 12 receptor subunit beta 1)
- IL16 (interleukin 16)
- IL2RB (interleukin 2 receptor subunit beta)
- IL2RG (interleukin 2 receptor subunit gamma)
- ITGAL (integrin subunit alpha L)
- JAK3 (Janus kinase 3)
- JAML (junction adhesion molecule like)
- LCK (LCK proto-oncogene, Src family tyrosine kinase)
- LCP2 (lymphocyte cytosolic protein 2)
- LTB (lymphotoxin beta)
- LY9 (lymphocyte antigen 9)
- MAP4K1 (mitogen-activated protein kinase kinase kinase kinase 1)
- MYO1F (myosin IF)
- MYO1G (myosin IG)
- NCF1 (neutrophil cytosolic factor 1)
- NCF1B (neutrophil cytosolic factor 1B (pseudogene))
- NCF4 (neutrophil cytosolic factor 4)
- NCKAP1L (NCK associated protein 1 like)
- NCR3 (natural cytotoxicity triggering receptor 3)
- NKG7 (natural killer cell granule protein 7)
- NLRC3 (NLR family CARD domain containing 3)
- P2RY10 (P2Y receptor family member 10)
- P2RY8 (P2Y receptor family member 8)
- PARVG (parvin gamma)
- PIK3R5 (phosphoinositide-3-kinase regulatory subunit 5)
- PRF1 (perforin 1)
- PSTPIP1 (proline-serine-threonine phosphatase interacting protein 1)
- PTPRC (protein tyrosine phosphatase receptor type C)
- PTPRCAP (protein tyrosine phosphatase receptor type C associated protein)
- PYHIN1 (pyrin and HIN domain family member 1)
- RASAL3 (RAS protein activator like 3)
- RASGRP2 (RAS guanyl releasing protein 2)
- RHOH (ras homolog family member H)
- S1PR4 (sphingosine-1-phosphate receptor 4)
- SASH3 (SAM and SH3 domain containing 3)
- SELL (selectin L)
- SEPTIN1 (septin 1)
- SIT1 (signaling threshold regulating transmembrane adaptor 1)
- SLA (Src like adaptor)
- SLAMF1 (signaling lymphocytic activation molecule family member 1)
- SLAMF6 (SLAM family member 6)
- SNX20 (sorting nexin 20)
- TAGAP (T cell activation RhoGTPase activating protein)
- TBC1D10C (TBC1 domain family member 10C)
- TBX21 (T-box transcription factor 21)
- TIPE2 (TNF alpha induced protein 8 like 2)
- TMC8 (transmembrane channel like 8)
- TNFSF8 (TNF superfamily member 8)
- TRAF3IP3 (TRAF3 interacting protein 3)
- TRAT1 (T cell receptor associated transmembrane adaptor 1)
- TRBC1 (T cell receptor beta constant 1)
- UBASH3A (ubiquitin associated and SH3 domain containing A)
- VAV1 (vav guanine nucleotide exchange factor 1)
- WAS (WASP actin nucleation promoting factor)
- ZAP70 (zeta chain of T cell receptor associated protein kinase 70)
- ZNF831 (zinc finger protein 831)
